ileum
Homo sapiens, Harmonizome dataset GeneRIF Biological Term Annotations

The last division of the small intestine extending between the jejunum and large intestine. (BRENDA Tissue and Enzyme Source Ontology, BTO_0000620)

Set type: biological term
Association: gene-biological term associations from literature-supported statements describing functions of genes
Measurement: association by literature curation

Genes (26):
SLC46A1, MOGAT3, CD40LG, SLC4A4, CRHR1, TRPV1, IL6, SLC10A2, SHH, B3GNT8, RAMP1, HES1, IL10, NOD2, HIF1A, SNAI1, CALCRL, TFF3, CDX2, CLDN2, PCSK9, CRP, POU5F1, ABCC8, NR1H4,
ABCB1
